Organism: Homo sapiens
Source: Human Reference Atlas ASCT+B tables
Organ: allen brain
References: Siletti, Kimberly et al. 2022. "Transcriptomic diversity of cell types across the adult human brain." bioRxiv. https://doi.org/10.1101/2022.10.12.511898; https://doi.org/10.1101/2022.10.12.511898

Gene markers (2):
DTHD1, SGMS2

Cell type: Epen_71, allen brain
Located in: brain
